Organism: Homo sapiens
Source: Enrichr library Rare Diseases AutoRIF ARCHS4 Predictions
Set type: genes associated with a disease
Resource: https://amp.pharm.mssm.edu/geneshot/

Genes (200):
SECTM1 IL6R PILRA PTAFR CD68 IL1RN STX11 VAV1 PARP12 TNIP1 LSP1 LCP1 BCL3 GPR132 PLEKHO2 IRF1 RHOG TYROBP IL10RA LCP2 TNFRSF14 CYTH1 NINJ1 VASP NCF1
PLAUR IRF7 RIN3 TMEM127 KCNQ1 SBNO2 PIK3AP1 HCK STAT5A MMP19 ADGRE2 DHX58 WIPF1 IRF5 MAPKAPK2 C1QA CD163 ADPRH TLR2 TNFAIP8 FCGRT TRAF1 SOCS3 GPSM3 PLCB2
CCRL2 MAN2B1 TCIRG1 MSC ELL PLEKHO1 NCF1B SMAP2 C3AR1 TFEB MGAT1 CSK C5AR1 GRN CD4 NOD2 PFKFB3 OSCAR MYO1G NPL NCF2 SLC2A6 PIM3 LILRB2 GBP2
IFI30 NFKB1 CEBPB FGR LITAF CD274 TICAM1 SLAMF1 IFI35 HLA-B HCLS1 LILRA6 CYBA SLAMF7 SLC43A2 C1QC NFKB2 OAS2 PIK3R5 LYN APOBR SQOR AOAH MYO9B IRF9
RELB NLRC5 OASL HLA-E PARP10 CCR1 TOM1 LILRB3 EMILIN2 CASP5 PPP1R18 ZC3H12A SIGLEC9 ICAM1 HLA-A OAS1 PARP14 LAP3 STAT6 CSF2RB LILRB4 ARHGAP27 CD53 IFIH1 EPSTI1
ELF4 TBXAS1 ISG20 SPI1 CTSH MPEG1 STXBP2 CTSS LAPTM5 EHD1 TYMP HLA-DRB1 DOCK2 CXCL16 ACSL1 SOCS1 RAPGEF1 AQP9 SIRPA OGFR PSAP GMIP CMPK2 LGALS9 FERMT3
TNFAIP2 LILRB1 TNF SUSD6 TNFRSF1B ADAM8 AP5B1 FMNL1 TLR8 UNC93B1 ARRB2 SH3BP1 MOB3C CSF1R ADORA2A RPS6KA1 ARAP1 ARHGAP30 RNF19B CTSZ ITGAX IFNGR2 PTPN6 APOL3 WAS
SLC15A3 CD14 GPR84 EFHD2 TRIM25 AMPD3 RASSF5 HELZ2 NFKBIE CD40 CYBB SIGLEC1 TAP1 LILRB5 ADA2 PRKCD THEMIS2 NCKAP1L IL4R MX2 CYTH4 NCF1C FCER1G CCR5 GRAMD1A

Gene list: Lupus nephritis
